Organism: Arabidopsis thaliana
Source: Gene Ontology annotations
Aspect: biological process
Evidence codes: IBA biological aspect of ancestor; IDA direct assay; IEA electronic annotation

Genes annotated directly (9):
- APC1 (Mitochondrial substrate carrier family protein): acts upstream of or within, IDA PMID:26140942 | involved in, IDA PMID:26444389
- PNC2 (peroxisomal adenine nucleotide carrier 2): acts upstream of or within, IDA PMID:19073763 | involved in, IBA
- PNC1 (peroxisomal adenine nucleotide carrier 1): acts upstream of or within, IDA PMID:19073763 | involved in, IBA
- ATNTT2 (TLC ATP/ADP transporter): involved in, IEA
- APC2: acts upstream of or within, IDA PMID:26140942 | involved in, IDA PMID:26444389
- ADNT1 (adenine nucleotide transporter 1): acts upstream of or within, IDA PMID:18923018
- AT5G05310 (TLC ATP/ADP transporter): involved in, IEA
- APC3 (Mitochondrial substrate carrier family protein): acts upstream of or within, IDA PMID:26140942 | involved in, IDA PMID:26444389
- NTT1 (nucleotide transporter 1): involved in, IEA

Further genes annotated to more specific terms (5):
AAC1, AAC2, AAC3, ER-ANT1, PM-ANT

GO term: ADP transport
The directed movement of ADP, adenosine diphosphate, into, out of or within a cell, or between cells, by means of some agent such as a transporter or pore.
Identifier: GO:0015866
Parent terms: is a purine ribonucleotide transport; is a adenine nucleotide transport
Child terms with annotated genes: mitochondrial ADP transmembrane transport (5)
